Organism: Homo sapiens
Source: Enrichr library BioPlex 2017
Set type: proteins that physically interact with the named protein or belong to its complex
Resource: http://bioplex.hms.harvard.edu/

Genes (26):
ABCB10, AMFR, B3GAT3, BAG5, BRAF, DNAJB1, DNAJB4, DNAJB5, ESYT1, GXYLT2, HERC3, HSPA8, KCNC1, KCNC3, LEMD2, NAT14, NPLOC4, NUS1, PDE3B, PDZD8, PLD6, RHBDD1, RNF215, SLC25A51, SMPD2,
TYW1

Gene list: KCNC4
